CUGUUCU
Mus musculus, miEAA, miRBase Seed family mature

microRNAs (4):
mmu-miR-26a-2-3p, mmu-miR-26b-3p, mmu-miR-6932-3p, mmu-miR-7039-3p
